Organism: Rattus norvegicus
Source: Rat Genome Database disease ontology annotations
Evidence codes: ISO sequence orthology; ISS sequence or structural similarity

Genes annotated directly (7):
- Gabrg2 (gamma-aminobutyric acid type A receptor subunit gamma 2): ISS from MouseDO
- Slc32a1 (solute carrier family 32 member 1): ISO from ClinVar
- Scn2a (sodium voltage-gated channel alpha subunit 2): ISO from ClinVar
- Ano4 (anoctamin 4): ISO from ClinVar PMID:25741868
- Scn1a (sodium voltage-gated channel alpha subunit 1): ISO PMID:11823106; ISO from ClinVar PMID:18804930; ISS from MouseDO
- Stx1b (syntaxin 1B): ISO from ClinVar
- Scn1b (sodium voltage-gated channel beta subunit 1): ISS from MouseDO

Further genes annotated to more specific terms (3):
Hcn1 Scn9a Gabrd

Disease: generalized epilepsy with febrile seizures plus
An generalized epilepsy that is characterized by febrile seizures often with accessory afebrile generalized tonic-clonic seizures with childhood onset.
Identifier: DOID:0060170
Synonyms: GEFS+
Parent terms: is a Febrile Seizures; is a Idiopathic Generalized Epilepsy
Child terms with annotated genes: generalized epilepsy with febrile seizures plus 2 (1); generalized epilepsy with febrile seizures plus 7 (1); generalized epilepsy with febrile seizures plus 10 (1); generalized epilepsy with febrile seizures plus 9 (1); generalized epilepsy with febrile seizures plus 1 (2); Generalized Epilepsy with Febrile Seizures Plus, Type 3 (1); Generalized Epilepsy with Febrile Seizures Plus, Type 5 (1); Generalized Epilepsy with Febrile Seizures Plus, Type 12 (1)
